Little's Disease
Homo sapiens, DisGeNET, all sources

UMLS: C0023882
Class: Disease or Syndrome

Score 0.3 or more (1):
POMC

Score 0.1 to 0.3 (30):
ALDH3A2 ACP5 ADD3 ATRX CTNNB1 FTL GAD1 GCDH KCNJ10 LAMA2 PNP NTRK2 SIX6 PTPN11 SOX2 SPAST TAF1 NAA10 AP1S2 HUWE1 PQBP1 AASS TUBB3 RAB3GAP1 RAB3GAP2
SEPSECS GLRX5 NDE1 BCOR ELP2

Score below 0.1, mostly text-mined (6):
GNB1, L1CAM, STMN1, MECP2, TLR4, ARX
